# PEMBROLIZUMAB

Organism: Homo sapiens
Source: Harmonizome dataset DGIdb Drug Targets 2026
Set type: drug
Association: protein-drug associations by data aggregation and curation
Measurement: association by data aggregation

Genes (41):
PDCD1LG2, MLH1, MSH6, POLE, B2M, EDIL3, MDM4, SEMA5A, HLA-DRA, ARID1A, POLD1, CD274, HLA-DPB1, STK11, IL7, FBXW7, PBRM1, CDK12, MDM2, PDCD1, JAK1, HLA-DRB1, PTEN, ROS1, BRAF,
KRAS, KIT, ALK, NRAS, JAK2, SLCO1B1, GABRP, FGFR3, ERBB2, MET, FGFR1, TP53, SMAD3, PIK3CA, EGFR, IDH1

Link: https://dgidb.org/results?searchType=drug&searchTerms=PEMBROLIZUMAB
